# PMC3637641-1465-9921-14-38-S3.xlsx-NASAL DOWN-Unnamed 6

Organism: Homo sapiens
Source: Enrichr library Rummagene signatures
Set type: gene sets mined from supplementary tables of open-access papers
Resource: https://rummagene.com/

Labelled down (295):
NOS2, AGR2, FZD6, LARGE2, HMGN2, NCKAP1, AIRE, HSPH1, S100A6, RPL26, SRRM1, MSMB, AP3D1, ALDH3A2, CAMK1D, RAB37, TCEA1, CYP2J2, SLC1A5, RPS14, SEMA3C, CLSTN1, RPL37, FPGS, CCP110,
FAM174C, RHPN2P1, KCNE3, PTBP1, GSTA1, CPD, YY1, ITGB1, RPS26, AKR7A3, RPS26P11, HBA1, HMGCS2, KRT19, SERP1, H4C2, CDC20, MBNL2, HSPA1B, SCYL1, HBB, H4C4, MFAP2, SACM1L, FMO2,
MATR3, NOP53, SH3BGRL, NR2F2, PPP1CC, PTMA, MAP3K1, TFPI2, SNRPD2, TCERG1, SPRY2, DGCR6, IL18, CARD19, PTGFR, SLC16A9, LASP1, ACADM, DAP, PLEKHS1, MXD4, NAV2, RPL36, MRPL12, SLC44A4,
FMO3, RNASET2, RHPN2, LTF, MUC20, SMARCA2, UGT2B15, PSME1, UGT2B10, SSB, NUBP2, MMP10, MFN1, ALDH3A1, HLA-DRB1, CHST9, DNAJA3, HLA-DRB5, TRAM1, ITM2A, GRHPR, DGCR6L, RPS3A, ARF1, SLITRK6,
AKR1C2, H4C9, CDC16, GSTA2, PPM1G, COXFA4, ABCA13, RNF126, PFN1, RAB10, AUTS2, NAP1L1, RPA1, OXTR, UROS, KIF21A, SCIN, H4C15, MICAL3, ADH1B, LTA4H, RPL24, PPP1R16A, ATP12A, SLC7A11,
LRIG1, SEC24D, RPS4X, SULT1A2, H4C6, RPS21, FANK1, PABPC1, DDAH1, UGT2B17, H4C12, PHGDH, HMGB1, PROS1, PTER, LDHB, PER3, F3, ISG20, AMD1, RPL27, WARS1, AKR1C4, PABPC3, RPS18,
H4C14, H4C1, MUC2, SNX3, YBX3, PDCD4, PYHIN1, GOLGA4, AKR1C3, CTDSP2, GABPB2, CAST, CALM2, KHSRP, NELL2, PAPOLA, NKX3-1, POLA2, HLA-DRB4, CDC42EP4, UGT2B11, CMKLR2, SHCBP1, EIF4B, ATP6V1B1,
KRT15, H4C16, ALPL, H4C3, SULT1A4, HBD, MYB, FOXA1, ITM2B, SEC63, MT1X, SIPA1L1, RPL26L1, NARS1, NDUFC2, PSIP1, RAB40C, TEF, LGALS8, ZCCHC7, KLHDC2, RPS5, HDLBP, CFAP97, H4C11,
UGT2A1, N4BP2, EEF1G, KLK11, PCM1, URI1, NDUFC2-KCTD14, CYP26A1, MAOB, H4C8, H4C5, HBA2, MNDA, RPS29, UGT2B4, UAP1, SPATC1L, AKR7A2, RYK, XPO6, ADH1A, MRPL22, EFEMP1, ANK3, FTL,
CXCL6, ZMYND10, CD164, RSU1, MCM8, RPL32, SULT1A1, HLA-DRB3, EPB41L3, CTNNA1, NTS, AKR7L, RPL29, MTNR1A, SLC25A29, OAT, GSTA5, ADH1C, ALDH9A1, GMNN, BLZF1, MGAM, LRRN1, C2CD5, NCOA4,
HEY1, UGT2B7, TOX3, H4C13, C3, RPL21, LANCL1, PRDX4, SULT1A3, WBP1, RPL13A, BTF3, GABRP, LIMK2, HS3ST1, EPRS1, IARS1, SLPI, PMPCB, CSRP1, SLC35A3, ARHGAP1, DNALI1, AKR1C1, STAT1,
TF, MT2A, TEKT1, TBCA, EEF1D, SLC2A10, SINHCAF, FLRT3, NDUFV1, UGT2B28, CRYM, ADORA2B, TMC4, ARL2, POMT1, ELAPOR1, CXCL5, TFF3, PNMA1, GSTA3

Study: PMC3637641
